Hibernoma
Homo sapiens, DisGeNET, all sources

UMLS: C0205822
Class: Neoplastic Process

Score 0.3 or more (2):
- PTEN (phosphatase and tensin homolog)
- BAP1 (BRCA1 associated deubiquitinase 1)

Score below 0.1, mostly text-mined (8):
- MEN1 (menin 1)
- SMUG1 (single-strand-selective monofunctional uracil-DNA glycosylase 1)
- BAAT (bile acid-CoA:amino acid N-acyltransferase)
- CNGB1 (cyclic nucleotide gated channel subunit beta 1)
- LRRC32 (leucine rich repeat containing 32)
- PPARA (peroxisome proliferator activated receptor alpha)
- UCP1 (uncoupling protein 1)
- AIP (AHR interacting HSP90 co-chaperone)
